Organism: Homo sapiens
Source: miEAA, GO Annotations indirect mature

microRNAs (23):
hsa-let-7b-5p, hsa-miR-101-3p, hsa-miR-1260b, hsa-miR-1265, hsa-miR-155-5p, hsa-miR-190a-3p, hsa-miR-3152-3p, hsa-miR-3937, hsa-miR-423-5p, hsa-miR-4493, hsa-miR-4672, hsa-miR-4789-5p, hsa-miR-552-3p, hsa-miR-5702, hsa-miR-582-5p, hsa-miR-605-3p, hsa-miR-6126, hsa-miR-6504-3p, hsa-miR-6768-5p, hsa-miR-6864-5p, hsa-miR-769-3p, hsa-miR-8070, hsa-miR-8080

microRNA set: CD4-positive, alpha-beta T cell costimulation (GO:0035783)
